# AKAP2

Organism: Homo sapiens
Source: Enrichr library huMAP
Set type: proteins that physically interact with the named protein or belong to its complex
Resource: http://proteincomplexes.org/

Genes (10):
SORBS2, COBL, PPP1CB, SPTBN1, NEXN, MISP, MYO5C, CORO1C, MYO5A, LIMA1
